Relations of Homo sapiens GRM4 in curated interaction databases, through Pathway Commons

GRM4 interacts with CALM1 (HPRD) [PMID 15494036]; CALM2 (HPRD) [PMID 15494036]; CALM3 (HPRD) [PMID 15494036]; CD99L2 (BioGRID) [PMID 33961781]; EGFR (IntAct/BioGRID) [PMID 28065597, 31585087]; EHD4 (IntAct) [PMID 31585087]; FGD5 (IntAct) [PMID 31585087]; FLNA (HPRD) [PMID 11943148]; FNBP1 (IntAct) [PMID 26751515]; FRMD4B (IntAct) [PMID 31585087]; GNA15 (HPRD) [PMID 8863838]; GNAQ (HPRD) [PMID 8863838]; GRM7 (BioGRID) [PMID 33961781]; MAPK8 (IntAct) [PMID 31585087]; PEAK1 (IntAct) [PMID 31585087]; PRP4K (IntAct) [PMID 31585087]; PTPN1 (IntAct) [PMID 31585087]; PTPN11 (IntAct) [PMID 31585087]; RAB10 (IntAct) [PMID 31585087]; RPSA (IntAct) [PMID 31585087]; SHANK3 (IntAct) [PMID 31585087]; STAM2 (IntAct) [PMID 31585087]; TNK2 (IntAct) [PMID 31585087]; TRIP10 (IntAct) [PMID 26751515].
GRM4 is in a complex with GRM2 (CORUM) [PMID 24381270]; GRM3 (CORUM) [PMID 20826542].